# MP_SHORTENED_ST_SEGMENT

Organism: Mus musculus
Source: MSigDB 2026.2.Mm, Mammalian Phenotype Ontology

reduction in the length of time between the end of S-wave and the beginning of T-wave; reflects the amount of time the ventricles remain electrically depolarized

Members (16):
Cldn19 Dnajc5b Ebf2 Fsd2 Gnb2 Igfbp3 Nkx2-5 Pcdh18 Pitx3 Ppp2r5c Rnf10 Rrad Sorbs2 Tmem256 Vsig8 Zfp395

Exact source: MP:0010571
